Auditory neuropathy-optic atrophy syndrome
Homo sapiens, Orphanet rare diseases and associated genes

A rare mitochondrial disease characterized by bilateral auditory neuropathy and optic atrophy. Patients present hearing and visual impairment in the first or second decade of life, while psychomotor development is normal. Bilateral retinitis pigmentosa has been reported in association.

Identifier: ORPHA:542585
Parent terms: is a Rare syndromic genetic deafness; is a Mitochondrial disorder due to a defect in assembly or maturation of the respiratory chain complexes; is a Neurometabolic disease; is a Syndromic hereditary optic neuropathy

Associated genes (1):
- FDXR (ferredoxin reductase): disease-causing germline mutation(s), PMID:28965846
